Transcription factor: HOXC4 (homeobox C4)
Species: Homo sapiens
Database: ChEA3 tissue library, endocrine glands
Content: genes co-expressed with the factor in samples of this tissue

Co-expressed genes (300):
CFC1, CFC1B, RP11-455B2.9, IGLV3-15, NLRP2B, RP11-361M4.1, THA1P, C2orf78, ADRA1D, SPRN, RP11-546B8.1, SPDYE12, AC005722.4, DHRS4L1, HNRNPA1P26, FUNDC2P2, PHF7, GABRG2, MTHFD1P1, TBC1D25, RASA4CP, RPL36P18, OR5BK1P, PCDHGA3, BCL2L12,
HMGB1P10, LRRIQ3, RPL3P5, MTND4P26, TUBA4B, RPL7AP26, MTCO1P15, RASIP1, ZDHHC19, RP11-193H5.7, AC007318.5, MYL12AP1, AP000344.4, ADORA2A, RASA4DP, CELA2B, FABP7, FRG1JP, PABPC1L2A, SPDYE11, MTCO1P42, TBX18, SERBP1P5, PNOC, RPL7P8,
RPSAP11, CLCN3P1, TRPM1, SAYSD1, PRXL2B, TRIM21, RP11-864N7.2, SPDYE15, XKRX, SIAH3, RP11-174O3.1, HSPD1P2, SNTG2, CCNB3, OSR1, VRTN, MTCO1P18, STOML2, B3GNT6, PIGY, ABCC2, RPS10P2, NLRP11, H3C9P, E2F6,
ZNF671, USP2, TIMM10, HSD17B8, AGAP14P, C1QTNF4, CSPG4P13, LRWD1, CENPP, MZF1, FBXO31, CEP15, NOS2P3, PZP2P, TK1, BTF3P2, PNMA8B, RP11-1023L17.2, ORC3, RFNG, SIRT5, AC073264.10, PCED1A, PABPC1P11, TMPRSS11BNL,
MTND1P15, GUSBP5, RP11-500M8.7, PCIF1, FLYWCH2, ZNF764, TSPYL3, UQCC4, GOLGA7B, AC000089.3, SHLD1, TXK, PDZD4, MTND4P16, PCDHGB8P, TTLL6, MRPL2, HDAC11, NPR2, HOXD8, CCDC60, BPI, CHID1, MUC2, CHTF8P1,
WIPI2, EIF3FP3, SDSL, AC009133.22, PSMC3IP, SLC13A3, VIPAS39, MTG1, STKLD1, MRPS18B, STAMBP, PSMB9, RPL7P50, MINDY3, RPL3P1, CFAP107, RP11-69M1.4, PLA2G4B, SMG1P7, DLGAP3, FRG1HP, CIDECP1, TOR1A, TUSC2, PPIAP29,
KIAA1958, RANP6, BCL3, HAUS4, PHF21B, GDF5-AS1, SDR42E2, DNPH1, BARX2, VPS33A, SLC25A41, MRPL11, POC5, HINT2, SPACA7, PTMAP5, MED31, NFYB, RPL7P32, NT5M, RPS16P9, MPC1, RPL7AP34, PTGER1, PJA1,
OAF, ZFP1, MRM3, POLR3C, CHRM5, UBL4A, ELP5, ARGFXP2, TTC12, C6orf163, HYAL1, ZNF641, RP11-69L16.5, SEC63P1, SLC27A3, FAM86EP, TBC1D20, SPDYE3, TSGA13, TREX2, COL9A1, SHISA6, WDR70, UROS, HTR7,
CTC-232H10.1, FXYD6, BOLL, ZNF277, TCHP, RHOD, RBM38, C1orf122, CYP4F62P, TIMM29, MRPL55, TMEM52B, HSBP1L1, FAM151B, WNT4, LRRN2, FIBP, MDH2, LSM10, RP11-208P4.1, DTX2, MRPL23, PAF1, B3GAT3, RPH3AL,
MED10, SS18L2, PTMAP4, IQSEC2, PRDX3P2, AC006011.4, RP11-234B24.6, CENPV, RP11-298I3.5, POFUT3, RP1-40G4P.1, APPBP2, EEF1A1P3, SHC4, CD52, ZNF717, UFSP2, BMP3, PYY2, POLR2H, POLR2L, RP11-974F13.5, CTD-2616J11.11, SLC7A9, SMYD2,
RP11-193H5.8, LENG1, RP11-3K16.1, SMUG1, RBM23, URGCP-MRPS24, USHBP1, SELENOM, GIMAP7, DCAF11, NDUFAF5, EXOSC3P1, USE1, HNRNPA1P6, WDR13, RPS18P12, DNAH10OS, RPAP1, ARMCX7P, VSX1, UQCRC1, SLC19A4P, STRA13, AOC1, HMGB1P1,
NUBP2, ARRB2, TWNK, CKMT2, CISD3, RP11-461G12.2, PDCD6, UEVLD, ZNF365, UPK1B, DGCR6L, ASL, MRGBP, SLC25A10, MRPL53, TRIM68, GLRX3, RP11-347C12.1, PPIAL4A, LRRC19, RPL15P3, NAA16, JAM2, AL354828.1, SULT1C5P
